Organism: Sus scrofa
Source: Gene Ontology annotations
Aspect: biological process
Evidence codes: IEA electronic annotation

Genes annotated directly: involved in, IEA (4):
- METTL14 (methyltransferase 14, N6-adenosine-methyltransferase non-catalytic subunit)
- METTL3 (methyltransferase 3, N6-adenosine-methyltransferase complex catalytic subunit)
- METTL4 (methyltransferase 4, N6-adenosine)
- PARN (poly(A)-specific ribonuclease)

Further genes annotated to more specific terms (126):
YTHDF2, RC3H1, FAM76B, VIP, LARP1, CNOT9, UPF1, ZFP36L2, CNOT3, PUM2, TENT5A, NPM1, TENT5C, ZC3H18, TUT1, YBX1, PABPN1L, TRAF5, IGF2BP1, RIDA, PABPC1, NRDE2, ANGEL2, ELAVL4, SPG11,
QKI, NOCT, METTL16, DHX9, TENT5D, METTL1, FXR1, PATL1, DCP2, GIGYF2, FTO, TUT4, FASTKD1, E2F1, PIAS4, ADARB2, PAN3, SAMD4B, EIF4ENIF1, TARDBP, PAN2, TRAF2, RC3H2, TENT5B, PUM1,
ZC3H12B, MAPKAPK2, FBLL1, ZCCHC17, ALKBH5, RBM47, RBM24, FASTKD2, IGF2BP3, ZFP36L1, GTSF1, ZFP36, DKC1, GDNF, PIWIL1, NANOS1, HELZ, NAF1, CSDC2, HNRNPD, DIS3L2, DCP1A, CARHSP1, NANOS2, YTHDF1,
IKBKE, TNRC6B, THRAP3, KLHL17, FXR2, PNPT1, TIRAP, APEX1, DCPS, PRRC2A, SAMD4A, RNH1, MEIOC, NYNRIN, PHAX, LOC102165761, FASTKD5, MYD88, TENT4A, IGF2BP2, KHNYN, AGO2, LSM1, DND1, CNOT6,
DCP1B, CSDE1, DDX49, TNRC6C, TENT4B, PIWIL2, AXIN2, ZC3H14, BOLL, ELAVL1, ZC3H12D, CPEB3, FASTKD3, CNOT1, YTHDF3, SENP1, FMR1, TRIM71, FASTKD4, FASTK, LARP1B, PNLDC1, PDE12, ZC3H12C, ARID5A,
PAIP1

GO term: regulation of RNA stability
Any process that modulates the propensity of RNA molecules to degradation. Includes processes that both stabilize and destabilize RNAs.
Identifier: GO:0043487
Parent terms: is a regulation of catabolic process; is a post-transcriptional regulation of gene expression; is a regulation of RNA metabolic process; is a regulation of biological quality
Regulates: regulates RNA catabolic process
Child terms with annotated genes: regulation of tRNA stability (2); regulation of mRNA stability (120); RNA stabilization (54); regulation of rRNA stability (1); RNA destabilization (57)
